Transcription factor: ZNF844 (zinc finger protein 844)
Species: Homo sapiens
Database: ChEA3, GTEx co-expression library
Content: the 300 genes whose expression follows the factor's most closely across GTEx samples

Co-expressed genes (300):
ZNF627, LMAN2L, ZNF442, RPRD2, ZNF527, THAP6, ZNF132, ZNF564, XPO1, ZNF585A, MED17, RBM12B, ZNF776, GABPB2, ZNF763, TIGD7, ZNF502, NEK9, MTRNR2L4, MGA, ZNF471, ANAPC16, ZNF14, ZFP62, ZNF615,
LYSMD1, PHF3, KANSL1L, CAPN7, PRUNE1, ZNF780B, SMAD4, GIN1, SHPRH, ZBTB26, ICE2, ZNF594, ZNF397, RAD52, ZNF808, N4BP2L2, ZNF17, ZNF727, GFOD3P, SLC25A21-AS1, ZNF214, KAT6B, ZNF181, ZNF555, UBE3B,
SNRNP48, ZNF44, ZNF606, ZNF572, ZNF253, CCNB1IP1, ZSCAN26, TUBD1, ZNF623, JMY, ZBED8, KRABD2, ELP2, KLHL24, DPF2, ZNF879, ZNF280D, ZNF320, ZNF274, CASP8AP2, ZNF134, LIPT1, ZXDA, ZKSCAN3, YTHDC1,
MPHOSPH8, EPC2, CEP44, SIX5, ZKSCAN7, ZNF347, ZNF691, ZNF585B, ZNF417, ZNF558, CFL1, ZNF788P, ZNF507, ZFX, ZNF577, ZNF599, ZNF197, TRIM68, TRMT13, CCDC66, TTF1, ZSCAN12, IRAK1BP1, PCID2, NIPBL,
ZNF665, HEMK2, EPC1, UPF2, LATS1, OMA1, ZNF175, INTS8, KBTBD3, ST13, POLDIP3, ZNF790, CREBBP, ZNF619, METTL16, PCMTD1, PHF2, SP4, KMT5B, ZNF268, BCL9, TAF7, ZBED8L, ZNF614, AP2S1,
DET1, ZNF638, ZNF737, IGF1R, MTR, SLC2A6, LSM14A, SNX13, ZNF441, ZNF559, DBT, ZNF630, TRMT10B, PPIA, HEATR6, ZNF250, PTGR3, SUPT20H, ZNF501, HCG11, PEX12, SYNE2, ZNF16, HELQ, TAF1,
KLHDC2, PCMTD2, ZNF225, PCDHGA6, DCAF17, PHIP, ZNF354C, ZNF772, ZNF568, ZNF766, PIBF1, SETMAR, ZNF550, TRPM7, DYRK1A, ARPC5L, KANSL1, FAM227B, HELZ, ZSCAN23, C19orf44, ZNF177, RNPC3, METTL14, DNAJC3-DT,
POLR1HASP, LENG8-AS1, CNOT4, ZNF491, CRNKL1, VEZF1, ZNF543, UFSP2, ZNF528, ZNF626, TRIM52, TSLIG2, ZFP37, BICRAL, DM1-AS, PRIMPOL, TOB2, MTO1, TRIP11, ATF7, RSBN1L, PATZ1, ZMYM1, KRIT1, HP1BP3,
VIPAS39, PCDHGB3, HNRNPH3, ZNF148, PAPOLG, SPEN, ZSCAN20, ZNF791, ZNF420, ZNF561, ZNF514, LRCH3, KAT7, ADAMTS9-AS2, BAZ2B, YIPF4, RYK, ZNF112, ANKRD26, MLH3, ZC3H6, KLF16, ARID1B, THAP9, SETDB2,
CHTOP, PRXL2B, NHLRC2, ZNF227, CEP95, ERCC6L2, ARHGDIA, MLLT10, ZNF701, UBN2, SENP7, ZBTB10, ASH1L, MKS1, FPGT, MAU2, SMG1, SYF2, UXT-AS1, U2SURP, ZNF407, DDX41, CWF19L2, ZNF709, ZSCAN30,
TRMT44, LINC01278, FAN1, PAN2, KLHL27, EZH1, ZNF493, ZNF793, MTREX, TOR1AIP1, ZNF512, HBP1, ZNF135, ZNF418, USP19, MTNAP1, PKNOX1, RCOR3, CBY1, KDM3B, ABRAXAS1, ZNF518A, ZNF582, CCDC174, VIRMA,
ZNF649, SDAD1P1, ZNF605, INTS6-AS1, PCDHGA7, NCOR1, NPHP3, NME1, PM20D2, AP1B1, EIF3L, ZNF24, ZEB1-AS1, WDSUB1, CMIP, EMSY, ZNF644, GTF2IRD2B, OTUB1, RBM14, OBSL1, TUT4, JRK, PCDHGA1, MATK
